microRNA set: GGCAGGU
Species: Mus musculus
Database: miEAA, miRBase Seed family mature

microRNAs (1):
- mmu-miR-7087-5p
